Radial metaphyseal irregularity
Homo sapiens, Human Phenotype Ontology gene annotations

Irregularity of the normally smooth surface of the metaphysis of the radius.

Identifier: HP:0004019
Synonyms: Irregular radial metaphysis
Parent terms: is a Upper-limb metaphyseal irregularity; is a Abnormal radial metaphysis morphology

Genes with this phenotype in their diseases (2):
- COL10A1 (collagen type X alpha 1 chain): Metaphyseal chondrodysplasia, Schmid type (ORPHA:174, occasional)
- COMP (cartilage oligomeric matrix protein): pseudoachondroplasia (OMIM:177170)
